Phenotype: Thumb contracture
Species: Homo sapiens
Database: Human Phenotype Ontology gene annotations
Description: Lack of full passive range of motion (restrictions in flexion, extension, or other movements) of the thumb joint resulting from structural changes of non-bony tissues, such as muscles, tendons, ligaments, joint capsules and/or skin. The term camptodactyly is used if the distal and/or proximal interphalangeal joints are affected.
Identifier: HP:0009600
Synonyms: Contracture of thumb; Flexion deformities of thumbs; Joint contractures of the thumb; Thumb joint contracture
Parent terms: is a Abnormal thumb morphology
Child terms with annotated genes: Metacarpophalangeal thumb joint contracture (1); Interphalangeal thumb joint contracture (2)

Genes with this phenotype in their diseases (5):
- DLK1 (delta like non-canonical Notch ligand 1): Kagami-Ogata syndrome due to paternal uniparental disomy of chromosome 14 (ORPHA:96334, occasional)
- RTL1 (retrotransposon Gag like 1): Kagami-Ogata syndrome due to paternal uniparental disomy of chromosome 14 (ORPHA:96334, occasional)
- L1CAM (L1 cell adhesion molecule): X-linked hydrocephalus with stenosis of the aqueduct of Sylvius (OMIM:307000, 20/20)
- BMP4 (bone morphogenetic protein 4): microphthalmia with brain and digit anomalies (OMIM:607932)
- MEG3 (maternally expressed 3): Kagami-Ogata syndrome due to paternal uniparental disomy of chromosome 14 (ORPHA:96334, occasional)

Further genes annotated to more specific terms (2):
RPL17, ECE1
